# cataract 36

Organism: Homo sapiens
Source: Alliance of Genome Resources disease annotations
Evidence codes: IAGP association of genotype and phenotype

A cataract that has material basis in homozygous mutation in the TDRD7 gene on chromosome 9q22.33.

Associated genes (1):
- TDRD7 (tudor domain containing 7): implicated, IAGP

Identifier: DOID:0110247
Synonyms: autosomal recessive congenital cataract 4; CATC4; CTRCT36; TDRD7-RELATED DISORDER
Parent terms: is a autosomal recessive disease; is a cataract
